maintenance of synapse structure
Homo sapiens, SynGO

GO term: GO:0099558

Annotated genes (5):
- APPL1 (adaptor protein, phosphotyrosine interacting with PH domain and leucine zipper 1): PMID 21236345 (cultneuron, confocal, rnai, antibody)
- GRN (granulin precursor): PMID 29398357 (cultneuron, confocal, patchclamp, rnai)
- PLXNA4 (plexin A4): PMID 24831527 (intacttissue, patchclamp, rnai)
- SEMA3A (semaphorin 3A): PMID 24831527 (intacttissue, confocal, patchclamp, rnai)
- SORT1 (sortilin 1): PMID 29398357 (cultneuron, confocal, patchclamp, rnai)
